Vascular disorders of kidney/hypertrophy
Homo sapiens, Enrichr library PheWeb 2019

Set type: genes mapped to variants associated with a trait
Resource: http://pheweb.sph.umich.edu/

Genes (17):
KIAA1328, FHOD3, RP11-723G8.2, PXDNL, PIWIL1, AMER2, TMEFF2, NR0B1, MAGEB3, SP3, PDHA1, OR4K14, TPGS2, TASL, LRRC42, MAGEB2, S100Z
